Organism: Homo sapiens
Source: Enrichr library Rare Diseases GeneRIF ARCHS4 Predictions
Set type: genes associated with a disease
Resource: https://www.ncbi.nlm.nih.gov/gene/about-generif

Genes (200):
ABTB2, ACOD1, ADAM9, ADM, ADORA2A, ALCAM, AMPD3, ANO6, ANXA5, ARHGAP10, ARHGAP31, ARHGEF11, ATL3, ATP13A3, B4GALT5, CAST, CCL3L3, CCR5, CCRL2, CD274, CD40, CD63, CD68, CD9, CDC42BPB,
CDKN2B, CH507-9B2.1, CHMP4B, CLCF1, CLIC4, CLTC, CNOT12, COL4A3, COL4A4, COL8A2, COPG1, CREG1, CRIM1, CTNNA1, CTSA, CTSB, CTSL, CTSZ, CXCL3, CYFIP1, DCAF6, DHX58, DLST, DNASE1L1, DRAM1,
DSE, DUSP5, EHD1, EHD4, ENG, FGF10, FKBP9, FLVCR2, FNDC3B, FNIP2, FOLR2, FSTL1, FTL, FYCO1, GNG12, GNS, GPR84, GRINA, GRN, HDLBP, HEG1, HEXB, ICAM1, IER3, IL10,
IL15RA, IL1B, IL1RN, IL27, IL6, INSIG1, IRAK2, ITGAV, ITGB1, ITGB5, ITPKC, ITPRIPL2, KIF13A, KIF1C, KLF9, KMO, LACTB, LAMB2, LAMC1, LAMP1, LAP3, LATS2, LCNL1, LGMN, LHFPL2,
LILRB4, LRRC32, MAPKAPK2, METRNL, MGARP, MMP14, MMP19, MOB3C, MSC, MYO1C, MYO1E, MYOF, NDST1, NECTIN2, NEURL3, NFE2L1, NFE2L2, NFKB1, NFKB2, NFKBIE, NIBAN2, NINJ1, NIPAL4, OASL, OGDH,
OSGIN1, PALM2AKAP2, PARVA, PDCD1LG2, PDE4DIP, PDGFB, PFKFB3, PI4K2A, PI4K2B, PLAUR, PLEKHM2, PLXND1, PTGS2, PTPN1, PTPRM, PTX3, PXDC1, RAB7B, RAD23B, RASL11A, RGL1, RHOC, RHOQ, RIPK1, RNF144B,
RNF19B, RRAS, SAMD4A, SASH1, SDC4, SEC61A1, SEMA3C, SERPINB2, SETD7, SLAMF1, SLAMF7, SLC12A4, SLC20A2, SLC2A6, SLC4A11, SLC7A11, SNX33, SNX9, SOCS1, SOCS3, SOD2, SPHK1, SPSB1, SQOR, SQSTM1,
SRC, SRXN1, TBC1D9, TICAM1, TJP2, TMBIM1, TMEM63B, TNFSF9, TNIP1, TNIP3, TNS3, TPM4, TPRA1, TRAF1, TRIP10, TRIP12, TSLP, UBE2Z, USP12, WDR1, WI2-1896O14.1, ZC3H12A, ZDHHC5, ZFYVE26, ZNFX1

Set: Primary open angle glaucoma juvenile onset 1
